normal mating efficiency during nitrogen stress
Schizosaccharomyces pombe, PomBase single-locus phenotype annotations

A biological process phenotype in which the observed mating efficiency, as determined by counting zygotes, asci, and sometimes spores, is normal (i.e. the same as in wild-type cells) during nitrogen limitation or poor nitrogen source.

Identifier: FYPO:0007963
Parent terms: is a normal mating efficiency

Genes whose perturbation gives this phenotype (2):
- byr1 (MAP kinase kinase Byr1): byr1-S21A (amino_acid_mutation, Not assayed or wild type, microscopy) PMID:33823663; byr1-S21D (amino_acid_mutation, Not assayed or wild type, microscopy) PMID:33823663
- byr2 (MAP kinase kinase kinase Byr2): byr2-d3 (partial_amino_acid_deletion, Ectopic, microscopy) PMID:38913087
